GO term: D-arabinono-1,4-lactone oxidase activity
Species: Sus scrofa
Database: Gene Ontology annotations
Description: Catalysis of the reaction: D-arabinono-1,4-lactone + O2 = dehydro-D-arabinono-1,4-lactone + H2O2 + H+.
Identifier: GO:0003885
Parent terms: is a oxidoreductase activity, acting on the CH-OH group of donors, oxygen as acceptor
Aspect: molecular function
Evidence codes: IEA electronic annotation

Genes annotated directly (1):
- GULO (gulonolactone (L-) oxidase): enables, IEA
